Organism: Mus musculus
Source: miEAA, miRBase Seed family mature

microRNAs (1):
- mmu-miR-337-5p

microRNA set: GGCGUCA
